# regulation of iron ion transport

Organism: Nakaseomyces glabratus CBS 138
Source: Gene Ontology annotations
Aspect: biological process
Evidence codes: IMP mutant phenotype

Any process that modulates the frequency, rate or extent of the directed movement of iron ions (Fe) into, out of or within a cell, or between cells, by means of some agent such as a transporter or pore.

Genes annotated directly (2):
- FUS3 (mitogen-activated serine/threonine-protein kinase FUS3): acts upstream of or within, IMP PMID:39475321
- KSS1 (mitogen-activated serine/threonine-protein kinase KSS1): acts upstream of or within, IMP PMID:39475321

Identifier: GO:0034756
Synonyms: regulation of Fe transport; regulation of iron transport
Parent terms: is a regulation of metal ion transport
Regulates: regulates iron ion transport
